Organism: Homo sapiens
Source: DSigDB
Evidence: PubChem bioassay activity

Targets (6):
- MAP4K2 (mitogen-activated protein kinase kinase kinase kinase 2)
- CYP1A2 (cytochrome P450 family 1 subfamily A member 2)
- CYP3A4 (cytochrome P450 family 3 subfamily A member 4): Potency 19.9526 uM
- ESR1 (estrogen receptor 1): Potency 55.3148 uM
- HTR2B (5-hydroxytryptamine receptor 2B)
- AHR (aryl hydrocarbon receptor): AhR Potency (uM) 49.2994 uM

Compound: Melatonin
